Organism: Sus scrofa
Source: Gene Ontology annotations
Aspect: molecular function
Evidence codes: IBA biological aspect of ancestor; IEA electronic annotation

Genes annotated directly (3):
- ALDOB: enables, IEA; IBA
- ALDOC: enables, IEA
- ALDOA: enables, IEA; IBA

GO term: fructose-bisphosphate aldolase activity
Catalysis of the reaction: beta-D-fructose 1,6-bisphosphate = D-glyceraldehyde 3-phosphate + dihydroxyacetone phosphate.
Identifier: GO:0004332
Parent terms: is a aldehyde-lyase activity
